Organism: Homo sapiens
Source: GenCC gene-disease validity submissions

Genes (1):
- SLC37A4 (solute carrier family 37 member 4): strong (autosomal dominant, Labcorp Genetics (formerly Invitae)) PMID:32884905 PMID:33728255; strong (autosomal dominant, PanelApp Australia) PMID:32884905 PMID:33728255; definitive (autosomal dominant, G2P) PMID:33728255 PMID:33964207; moderate (autosomal dominant, Natera)

Disease: congenital disorder of glycosylation, type IIw
Identifier: MONDO:0030437
